microRNA set: GO0060740 prostate gland epithelium morphogenesis
Species: Rattus norvegicus
Database: miEAA, miRWalk GO mature

microRNAs (7):
rno-miR-1-3p, rno-miR-133b-3p, rno-miR-206-3p, rno-miR-29b-3p, rno-miR-320-3p, rno-miR-34a-5p, rno-miR-378a-3p
